Set: Enolase deficiency type 1
Species: Homo sapiens
Database: Enrichr library Rare Diseases GeneRIF ARCHS4 Predictions
Set type: genes associated with a disease
Resource: https://www.ncbi.nlm.nih.gov/gene/about-generif

Genes (200):
ABCA2, ADAM11, ADCY1, ADGRB2, ADORA1, AGAP2, AK5, APBB1, APLP1, ARHGEF25, ARHGEF4, ARNT2, ASPNAT, ATP1A2, ATP1A3, ATP1B2, ATP2B2, ATP2B3, ATP9A, B3GAT1, BRSK1, BSN, CA11, CABP1, CADM2,
CADM3, CALM1, CALM3, CAMK2A, CAMK2B, CAMK2N1, CAMKK2, CASKIN1, CCK, CDK5R2, CEND1, CHD5, CHN1, CHRM1, CLIP3, CLSTN3, CNTNAP1, CPLX1, CPLX2, CPNE6, CTNND2, DIRAS1, DIRAS2, DLG4, DLGAP1,
DNAJB2, DNAJC6, DNM1, DOCK3, EPB41L1, FAIM2, FAM131B, FAM163B, FAM168A, FBXL16, GABRA1, GABRD, GABRG2, GALNT17, GAS7, GDI1, GNAO1, GPRC5B, GRIN1, GRIN2A, HAPLN4, HCN2, HPCA, HPCAL4, IDS,
IQSEC3, JPH3, KCNA2, KCNC1, KCNH3, KCNJ10, KCNJ4, KCNJ9, KCNQ2, KCNS1, KCNT1, KIAA0513, KIF1A, KIF3C, KIF5A, KNDC1, LGI3, LMTK3, LYNX1, MAP1A, MAPK8IP1, MAPK8IP2, MAPRE3, MAPT, MBP,
MCF2L, MTSS2, MTURN, NAPB, NCDN, NCS1, NDRG2, NDRG4, NFASC, NGEF, NPTX1, NPTXR, NRGN, NRXN2, NXPH3, NYAP1, OLFM1, PACSIN1, PAQR6, PCDHGC5, PDZD4, PHF24, PHYHIP, PKD1, PLEKHB1,
PNMA8B, PPFIA4, PPP2R2C, PPP3R1, PREPL, PRKAR1B, PRKCG, PRKCZ, PRRT1, PRRT2, PSD, PSD2, PTGDS, RAB3A, RAB6B, RAP1GAP, RAPGEF4, RASGRF1, RBFOX1, RIMS3, RP5-1187M17.10, RPH3A, RUNDC3A, SCAMP5, SCD5,
SCN2A, SCN2B, SEPTIN4, SEPTIN5, SLC12A5, SLC17A7, SLC1A2, SLC22A17, SLC25A23, SLC6A1, SLC6A17, SLC6A7, SLC8A2, SNAP25, SNAP91, SNCB, SNPH, SPARCL1, SPTAN1, SPTBN4, SRCIN1, STX1A, STX1B, STXBP1, SULT4A1,
SV2A, SV2B, SYN1, SYN2, SYNGR1, SYNPR, SYP, SYT1, SYT11, TEF, THRA, TMEM151A, TMEM151B, TMEM59L, TMOD2, TOM1L2, TPPP, TSPAN7, TUBB4A, UNC13A, UNC5A, VAMP2, VSNL1, YWHAH, ZNF365
